Organism: Homo sapiens
Source: Enrichr library PFOCR Pathways 2023
Set type: genes read from a pathway figure of a published paper
Resource: https://pfocr.wikipathways.org/

Genes (9):
B3GALT4, B4GALNT1, DENND2B, GAL, GML, GML2, ST3GAL5, ST8SIA3, UGCG

Gene list: PMC7432706 F1
Study: PMC7432706
